# familial gestational hyperthyroidism

Organism: Caenorhabditis elegans
Source: Alliance of Genome Resources disease annotations
Evidence codes: IEA electronic annotation

A hyperthyroidism that is characterized by promiscuous stimulation of the thyrotropin receptor by the excess chorionic gonadotropin and that has material basis in heterozygous mutation in the gene encoding the thyroid-stimulating hormone receptor (TSHR) on chromosome 14q31.

Associated genes (1):
- fshr-1 (G-protein coupled receptors family 1 profile domain-containing protein): implicated via orthology, IEA based on TSHR (Hsa)

Identifier: DOID:0081102
Parent terms: is a autosomal dominant disease; is a hyperthyroidism; is a Pregnancy Complications
